# mRNA_CDX2_19796622

Organism: Homo sapiens
Source: Harmonizome dataset ESCAPE Omics Signatures of Genes and Proteins for Stem Cells
Set type: PubMedID
Association: gene-PubMedID associations by PubMedID of publication reporting gene signature
Measurement: association by data aggregation

Genes (2172):
A2M AAMDC AARS1 ABAT ABCA3 ABCA4 ABCA5 ABCA7 ABCB11 ABCB9 ABCC5 ABCD1 ABCD2 ABCF3 ABCG4 ABCG5 ABHD12 ABHD14B ABHD17B ABHD3 ABHD5 ABLIM2 ABR ABTB2 ACAA2
ACAD8 ACADL ACBD7 ACKR2 ACOT11 ACOT12 ACP1 ACP3 ACP5 ACSBG1 ACSL3 ACSL6 ACSM3 ACSS2 ACTA1 ACTG1 ACTR10 ACTR1B ACVR1 ACVR1B ACVR2A ACYP2 ADAM10 ADAM21 ADAM32
ADAM9 ADAMTS17 ADAMTS3 ADAMTS5 ADAMTS8 ADAMTS9 ADCY10 ADCY4 ADCY5 ADCY7 ADCY9 ADD2 ADD3 ADGRA3 ADGRF5 ADGRG1 ADGRG2 ADGRG4 ADGRG6 ADGRV1 ADH1A ADIPOQ ADIPOR2 ADM ADORA2A
ADRA2A ADRA2B AFAP1 AFAP1L1 AFF3 AFMID AGBL2 AGBL3 AGER AGGF1 AGL AGO4 AGPAT1 AGPAT4 AGTR1 AHCYL2 AHNAK AIF1L AIG1 AIMP2 AIRN AK3 AKAP13 AKAP5 AKAP6
AKAP9 AKT1 AKT2 AKT3 ALCAM ALDH1A2 ALDH1A3 ALDH1B1 ALDH3A2 ALDH3B1 ALDH3B2 ALDH5A1 ALG2 ALOX12 ALPK1 AMDHD2 AMER2 AMFR AMIGO1 AMIGO3 AMOT AMOTL2 AMY2A AMY2B ANAPC10
ANAPC16 ANAPC2 ANK2 ANK3 ANKFY1 ANKH ANKRD2 ANKRD33B ANKRD42 ANKRD44 ANKRD50 ANKRD52 ANKRD61 ANKRD66 ANKRD9 ANKS6 ANLN ANO10 ANO5 ANO6 ANTXR2 ANXA11 ANXA13 ANXA2 ANXA3
ANXA4 ANXA5 ANXA9 AOX1 AP2B1 AP2M1 AP3B1 AP3M2 APAF1 APBB1 APBB1IP APCDD1 APEH APH1B APLN APOBR APOC1 APOLD1 APP APPL1 AQP11 AQP3 AQP8 AQP9 ARAF
AREG ARF4 ARFGAP3 ARFGEF1 ARFGEF3 ARHGAP1 ARHGAP10 ARHGAP18 ARHGAP20 ARHGAP21 ARHGAP25 ARHGAP29 ARHGAP31 ARHGAP42 ARHGAP6 ARHGEF12 ARHGEF16 ARID1B ARID3A ARID5A ARIH2 ARL2BP ARL4C ARL8A ARMC8
ARMC9 ARPC1B ARPC2 ARPC5 ARSB ART1 ART5 ASAP1 ASAP2 ASB8 ASB9 ASCL2 ASGR1 ASGR2 ASPA ASPG ASPNAT ASTN1 ASXL3 ATF3 ATF5 ATF7 ATG10 ATG16L2 ATG4B
ATG7 ATN1 ATOH1 ATP11A ATP12A ATP2B1 ATP2C2 ATP6AP1 ATP6V0E2 ATP6V1G1 ATP8A1 ATRAID ATRX ATXN1 AUH AUTS2 AVL9 AVPI1 B2M B3GALNT1 B3GAT2 B4GALT1 B4GALT3 B4GALT5 B4GALT6
BAALC BACE2 BACH2 BAG2 BAG3 BAIAP2L1 BAIAP3 BAMBI BARX1 BATF3 BAZ1A BBIP1 BBX BCL11B BCL2L10 BCL2L14 BCL2L15 BCL2L2 BCL6 BCL7C BCL9L BCORL1 BDNF BEND6 BEND7
BGLAP BHLHA9 BHLHE22 BHLHE41 BHMT BHMT2 BICC1 BLNK BLVRA BLVRB BMI1 BMP1 BMP2 BMP2K BMP6 BMP8B BMPER BMPR1A BMPR2 BNC1 BOLL BPNT2 BRDT BRI3 BRINP2
BRIP1 BRPF3 BRWD1 BTBD1 BTG1 BTN1A1 BTRC C11orf52 C11orf87 C12orf60 C19orf67 C1GALT1C1 C1QL3 C1QL4 C1QTNF2 C1QTNF4 C1QTNF5 C1QTNF6 C2CD4A C2CD4B C2CD5 C2orf72 C2orf81 C3orf52 C3orf70
C3orf80 C5orf46 C8orf33 C8orf34 C8orf88 C9orf72 CA5A CA8 CABLES1 CABLES2 CACFD1 CACNA1H CACNA2D1 CACNA2D2 CACNA2D3 CADM1 CADPS CADPS2 CALD1 CALM3 CALU CAMK1 CAMK2D CAMK2N2 CAMKK2
CAP1 CAP2 CAPN1 CAPN2 CARD11 CARD19 CARD9 CARHSP1 CARMIL1 CARTPT CASKIN1 CASP12 CASP6 CASR CAST CASTOR2 CASZ1 CBFA2T3 CBLB CBLN2 CBLN4 CBX8 CCDC149 CCDC154 CCDC167
CCDC177 CCDC184 CCDC190 CCDC68 CCDC71L CCDC82 CCER2 CCKBR CCL25 CCM2 CCN3 CCND3 CCNE2 CCNG2 CCNI CD163L1 CD164L2 CD200R1L CD40 CD46 CD47 CD55 CD59 CD63 CD79A
CD83 CD8A CD8B CD96 CD99L2 CDA CDAN1 CDC14A CDC25B CDC25C CDC42BPB CDC42EP1 CDC42EP2 CDCA3 CDH11 CDH2 CDH20 CDHR4 CDHR5 CDIPT CDK14 CDK15 CDK18 CDK19 CDK5R1
CDKN1B CDKN2C CDKN2D CDX1 CDX2 CEBPA CEBPB CEBPD CELF2 CELF3 CENPF CEP112 CEP170B CEP350 CEP70 CERS2 CES5A CFAP119 CFAP126 CFAP206 CFAP299 CFAP68 CFAP90 CFC1 CFL2
CGAS CGNL1 CGRRF1 CHAD CHDH CHI3L1 CHIT1 CHKA CHMP2B CHN2 CHPT1 CHRDL1 CHRNA1 CHRNB1 CHST11 CHST13 CHST14 CHST2 CHST8 CHSY3 CHURC1 CIB1 CIB2 CIC CIDEC
CIMIP2B CITED1 CITED4 CIZ1 CLCA4 CLCN4 CLCN5 CLDN10 CLDN11 CLDN23 CLDN3 CLDN4 CLDN6 CLDN7 CLEC10A CLEC2L CLIC1 CLIC3 CLIC4 CLIC6 CLIP2 CLMN CLMP CLN5 CLN6
CLSTN2 CLTC CLU CMBL CMPK2 CMTM3 CMTM8 CNBD2 CNFN CNIH3 CNNM4 CNOT6L CNPPD1 CNPY4 CNRIP1 CNST CNTLN CNTN1 CNTNAP2 COBLL1 COL11A1 COL20A1 COL23A1 COL25A1 COL4A5
COL5A2 COL5A3 COL9A2 COLEC11 COMMD3 COMMD7 CORO2A CORO7 COX5A COXFA4L3 CPD CPEB1 CPEB2 CPEB3 CPEB4 CPLX2 CPM CPNE6 CPT1B CPT2 CPVL CPXM2 CRACDL CRAT CRB2
CREB3L2 CREG2 CREM CRIM1 CRISPLD2 CRPPA CRTC3 CRYBA4 CRYGA CRYGB CRYGC CRYGD CRYGN CRYM CRYZL1 CSF3R CSGALNACT1 CSNK1D CSNK2A2 CSPP1 CSRP1 CST9 CSTA CSTB CTBP1
CTDSP1 CTDSP2 CTDSPL CTSB CTSC CTSG CTSH CTSK CTSL CTSS CUL1 CUL3 CUX2 CXCL14 CXCL16 CYB561 CYBA CYBC1 CYP1A2 CYP27A1 CYRIB CYTH1 CYTH2 DAAM1 DACH1
DACT2 DAG1 DAP DAPK2 DAPL1 DBNDD1 DBNDD2 DBX1 DCAF10 DCAF5 DCHS1 DCT DCTN1 DCTN2 DCXR DDHD1 DDI2 DDIT3 DDN DDX50 DEFB128 DENND11 DENND1A DENND4A DENND5A
DENND5B DEPDC7 DGKA DGKK DHFR DHRS3 DIAPH3 DICER1 DIO1 DIP2A DISP1 DKKL1 DLEU2 DLG2 DLG5 DLGAP2 DLL4 DLX1 DLX2 DMGDH DMPK DMRT1 DMRT2 DMRT3 DMRTA1
DMRTA2 DMRTB1 DMXL2 DNAAF9 DNAH1 DNAH10 DNAH17 DNAH7 DNAJA4 DNAJB3P DNAJC1 DNAJC3 DNAJC5 DNAJC6 DNASE1L1 DNER DNHD1 DNM2 DNMBP DNPEP DOC2B DOCK11 DOCK5 DOCK8 DOCK9
DOK4 DOK7 DPYSL2 DRD4 DSC2 DSCAM DSCC1 DSG2 DSPP DSTYK DTNBP1 DTX4 DUSP10 DUSP14 DUSP22 DUSP26 DUSP8 DYNC1H1 DYNC1I1 DYNLT3 DYRK1A DYRK1B DYSF E2F6 ECI2
ECPAS ECRG4 EDA EDEM1 EDN1 EDNRA EEA1 EEIG2 EFCAB10 EFCAB11 EFCAB5 EFEMP1 EFEMP2 EFNA1 EFNB1 EFNB2 EGF EGFL6 EGLN1 EGLN3 EHHADH EIF2AK3 EIF2AK4 EIF2S2 EIF4E1B
EIF4E3 ELAC1 ELAPOR2 ELAVL1 ELF3 ELF5 ELFN1 ELMO1 ELMO2 ELOVL1 ELOVL4 ELOVL6 ELOVL7 ELP4 EMC9 EML1 EML6 EMP2 EMX2 ENDOU ENG ENPP1 ENPP4 ENTPD1 ENTPD5
ENTPD7 ENTREP1 ENTREP2 ENTREP3 EOGT EOMES EPB41 EPB41L3 EPHA7 EPHB1 EPHB6 EPHX3 EPHX4 EPS8L2 EPX ERBB2 ERBB3 ERBIN ERC1 ERC2 EREG ERG ERICH3 ERMN ERN1
ERO1A ERO1B ERRFI1 ESR1 ESRP2 ESRRG ESX1 ETFA ETFBKMT ETNK1 ETNK2 ETS2 ETV2 ETV3 EVI5L EXOC2 EXPH5 EYA2 F11R FAAH FABP12 FABP3 FABP4 FABP5 FADS2
FADS3 FAF2 FAHD2A FAIM2 FAM107B FAM110C FAM114A1 FAM117A FAM135A FAM135B FAM151B FAM161A FAM163A FAM168A FAM171A1 FAM171B FAM184A FAM20B FAM216A FAM219A FAM229A FAM234A FAM3A FAM53B FAM89A
FANCA FANCM FARP1 FARP2 FAT3 FAT4 FBN2 FBRSL1 FBXL12 FBXL20 FBXL21P FBXL8 FBXL9P FBXO10 FBXO16 FBXO21 FBXO27 FBXO32 FBXO46 FBXO9 FBXW11 FCGR2A FCHO2 FEM1C FERMT2
FES FFAR2 FFAR4 FGD3 FGD6 FGF14 FGF21 FGF22 FGFBP3 FGFR1 FGFR2 FHDC1 FHIP1A FHL2 FHOD1 FIBIN FICD FIGN FKBP14 FKBP2 FKBP3 FLII FLNB FLOT1 FLRT1
FLT1 FLT3 FLVCR2 FMNL2 FMO1 FMR1NB FN3K FNDC3B FNDC5 FNIP1 FOS FOSL2 FOXA2 FOXB2 FOXC1 FOXD1 FOXF2 FOXJ1 FOXJ2 FOXL2 FOXN3 FOXO1 FOXQ1 FRAS1 FRK
FRMD6 FRMPD1 FRRS1L FRS2 FRY FSD2 FST FSTL1 FUCA2 FURIN FUT8 FYB2 FYN FYTTD1 FZD1 FZD6 G0S2 G6PC1 GAB3 GABARAP GABARAPL1 GABARAPL2 GABRD GADD45B GAK
GALNS GALNT10 GALNT12 GALNT13 GALNT14 GALNT16 GALNT18 GAREM1 GATA1 GATA2 GATA3 GATA4 GATA5 GATA6 GATAD1 GBE1 GCA GCGR GCH1 GCKR GCLC GCNT2 GCOM1 GDF11 GDF15
GDF5 GDF9 GDI1 GDPD3 GET4 GFPT1 GFRA3 GGT7 GGTA1P GHR GHRL GJA3 GJB2 GJB3 GJB5 GKAP1 GLA GLCCI1 GLI3 GLIPR1 GLIPR2 GLIS1 GLIS3 GLRB GLS2
GLTP GM2A GMIP GMNN GNA11 GNAO1 GNAQ GNAS GNB2 GNB4 GNG12 GNPDA1 GNRH1 GOLGA8A GOLM1 GOLT1A GOSR1 GPAT3 GPC1 GPC3 GPC4 GPC6 GPCPD1 GPHN GPNMB
GPR137B GPR137C GPR146 GPR155 GPR156 GPR160 GPR162 GPR173 GPR20 GPR27 GPR37L1 GPR6 GPR85 GPRC5A GPRC5B GPRC5C GPSM1 GPSM2 GPX2 GPX8 GRAMD1C GRAMD2B GREB1 GREM2 GRHL1
GRHL3 GRID1 GRID2 GRIK3 GRIK4 GRIN3A GRINA GRIP1 GRK3 GRK4 GSE1 GSK3A GSK3B GSN GSR GSS GSTK1 GSTM1 GSTM2 GSTM3 GSTM4 GSTM5 GSX2 GTF2A1 GTF2IRD1
GTPBP2 GUCA2A GUCD1 GUCY1A1 GUCY1B1 GULOP GULP1 GXYLT1 GXYLT2 GYG1 GZMM H1-0 H1-2 H1-3 H2BC21 H2BC27P H3-3B H3C1 H3C2 HACD1 HACD4 HAND1 HARBI1 HAT1 HAVCR1
HBE1 HBEGF HBP1 HCFC2 HCRT HDAC2 HDGFL3 HDX HEATR5A HEATR6 HEBP2 HECTD1 HELZ HERC3 HERPUD1 HESX1 HEXA HGSNAT HHAT HHIP HIC2 HILPDA HIP1 HIP1R HIPK2
HIPK3 HIVEP1 HIVEP2 HIVEP3 HKDC1 HLA-A HLA-DMA HLA-DQB1 HMCN1 HMGA2 HMGB3 HMGCL HMGCR HMGN2 HMGN3 HMGN5 HMX2 HMX3 HNRNPH1 HNRNPH3 HOGA1 HOOK3 HOXA10 HOXA11-AS HOXA13
HOXA2 HOXA3 HOXA5 HOXA6 HOXA7 HOXA9 HOXB4 HOXB5 HOXB6 HOXB7 HOXB8 HOXC10 HOXC11 HOXC12 HOXC13 HOXC4 HOXC6 HOXC8 HOXC9 HOXD1 HOXD11 HOXD13 HOXD4 HOXD8 HOXD9
HPGD HPS5 HPX HS3ST1 HS3ST3B1 HS3ST4 HS6ST1 HSBP1 HSBP1L1 HSD11B1 HSD17B2 HSD17B6 HSD17B7 HSDL1 HSF5 HSPA12A HSPA13 HSPA1B HSPA4L HSPA5 HSPB8 HTR1D HTR5BP HTRA4 HYCC1
IAH1 ID2 IDH1 IDNK IDO1 IDO2 IER5 IFFO1 IFFO2 IFI35 IFI44 IFITM1 IFNAR2 IFNGR1 IFNGR2 IFNK IFNLR1 IFT43 IFT46 IFT80 IGF1 IGF1R IGF2-AS IGF2BP3 IGF2R
IGFBP1 IGFBP5 IGLL1 IGSF3 IGSF5 IHH IHO1 IKBIP IKZF5 IL10RA IL10RB IL17F IL17RB IL1R1 IL36R ILDR1 ILK INAFM1 INPP1 INPP4A INPP5A INPP5J INSIG2 INSL3 INSL6
INSR INSYN1 IPO5 IQSEC1 IRAK2 IRF2 IRGM IRS1 IRS2 IRX1 IRX3 IRX4 IRX5 ISL1 ISL2 ISM1 ISX ITFG1 ITGA11 ITGA2B ITGA7 ITGAV ITGB1BP2 ITGB3 ITLN1
ITM2B ITPRIPL2 ITSN2 JAK1 JAK2 JAM3 JAZF1 JCAD JDP2 JHY JPH2 JPH3 JUN KALRN KANK1 KANSL1L KATNAL2 KBTBD13 KCNA1 KCNA6 KCNC4 KCND1 KCND2 KCNE5 KCNJ12
KCNMB4 KCNRG KCNT1 KCTD1 KCTD12 KCTD15 KCTD16 KCTD6 KCTD7 KCTD9 KDM5C KDM6B KDR KEAP1 KHDC1L KHSRP KIAA0040 KIAA0319L KIAA0513 KIAA1549 KIAA1549L KIAA1614 KIDINS220 KIF17 KIF1B
KIF1C KIF26B KIF28P KIF3C KIF4A KIF5C KIFBP KIFC2 KIFC3 KIRREL1 KISS1R KL KLB KLF11 KLF14 KLF6 KLF7 KLHDC2 KLHDC9 KLHL18 KLHL2 KLHL23 KLHL29 KLHL3 KLHL32
KLHL40 KLHL5 KLK15 KLK3 KLK7 KMT2E KPNA7 KRT18 KRT19 KRT20 KRT25 KRT34 KRT7 KRT8 KRT9 KTN1 LACC1 LAMA2 LAMA4 LAMC1 LAMP2 LANCL3 LARGE1 LARP6 LAT2
LATS1 LATS2 LBP LCLAT1 LCP1 LCT LDHB LDLRAD2 LDLRAP1 LEFTY2 LEMD3 LENG1 LETMD1 LGALS1 LGALS3 LGALS3BP LGALS4 LGALSL LGI3 LGMN LHFPL1 LHPP LHX2 LHX3 LHX9
LIF LIMD2 LIMK2 LINGO1 LINGO4 LIPG LIX1L LLGL2 LMAN1L LMAN2L LMBRD1 LMNA LMO2 LMO4 LMTK1 LNX1 LOC101928220 LOC102723899 LOC646862 LOC81691 LONRF3 LORICRIN LOXL4 LPAR3 LPGAT1
LPIN2 LPL LRATD2 LRCH3 LRIG2 LRMDA LRP10 LRP12 LRP2 LRP3 LRRC15 LRRC20 LRRC31 LRRC42 LRRC49 LRRC4B LRRC63 LRRC75B LRRC8B LRRC8C LRRC8D LRRC8E LRRFIP1 LRRN1 LRRN3
LRRN4CL LSMEM1 LTA LTBP1 LTBR LTC4S LTK LURAP1 LURAP1L LXN LY96 LYN LYPD1 LYPD6 MAB21L1 MACIR MACROD2 MACROH2A2 MAEA MAF MAFB MAFF MAGEB4 MAGED2 MAGEE1
MAGI3 MAGT1 MALL MAML1 MAML3 MAN1C1 MAP1LC3B MAP2K1 MAP3K15 MAP3K3 MAP3K5 MAP3K8 MAP4K5 MAPK10 MAPK13 MAPK14 MAPKAPK2 MAPRE1 MAPRE2 MAPRE3 MARK1 MARVELD2 MARVELD3 MAST2 MATN2
MATN3 MATN4 MB21D2 MBD2 MBD6 MBNL3 MBP MCFD2 MCU MCUB MDFIC MDGA1 MDM2 ME1 ME2 MECP2 MED12 MEF2A MEGF9 MEIG1 MERTK MESD MEST METRNL METTL26
METTL9 MEX3B MFGE8 MFHAS1 MFSD1 MFSD2B MFSD6 MGARP MGAT4A MGAT4B MGAT4C MGAT5 MGLL MGRN1 MICAL2 MICALL1 MICU1 MID2 MIER3 MINAR1 MINDY2 MIOX MISO1 MISP MLLT3
MLPH MMD MMEL1 MMP15 MMP9 MNDA MNX1 MOB2 MOB3B MOGAT1 MORC4 MORN1 MOSPD1 MOXD1 MPDZ MPP1 MPP4 MPPE1 MPPED2 MPV17L MPZL1 MROH2B MRPL23 MRS2 MRTFA
MS4A5 MSANTD1 MSL1 MSL3 MSN MST1R MSX1 MSX2 MT4 MTARC1 MTF1 MTM1 MTNR1A MTNR1B MTPN MUC20 MUC4 MVB12B MVP MXD4 MYADML2 MYBPH MYCBP2 MYH10 MYH8
MYH9 MYL11 MYL12B MYL3 MYLIP MYO15A MYO18B MYO1D MYO5B MYO7B MYOCD MYPOP MYRIP N4BP2 NAAA NAB1 NAGA NAGK NAGLU NAIP NAP1L5 NAT2 NAV3 NAXE NBEA
NCBP1 NCF2 NCK2 NCKAP1 NCKAP1L NCMAP NCOA2 NCOA6 NDEL1 NDFIP1 NDFIP2 NDST2 NDUFB11 NEAT1 NECAB3 NEDD9 NEFM NEK5 NEK6 NEO1 NEURL1 NEURL1B NF2 NFATC1 NFE2
NFE2L3 NFIB NFIL3 NFIX NFKBIZ NFXL1 NHS NIBAN1 NICN1 NIM1K NIN NINL NIPAL1 NIPAL4 NIPBL NISCH NKPD1 NKX2-4 NLRP4 NME2 NME5 NMNAT3 NMT2 NNMT NNT
NOCT NOD1 NOG NOL3 NOL4 NOL4L NOS1 NOSTRIN NOTCH1 NOVA2 NOXA1 NPAS2 NPB NPEPL1 NPR2 NPR3 NPTN NPTX1 NPY NQO1 NR1H3 NR1I2 NR2E3 NR2F1 NR2F2
NR3C2 NRARP NRIP1 NRK NRP1 NSG1 NSMF NT5C NT5DC3 NT5M NTF4 NTNG1 NUAK1 NUAK2 NUDT11 NUDT7 NUMA1 NUPR1 NXN NXPE3 NXPE4 OAS1 OAT OBSL1 OCIAD2
OLFM1 OLFML2B OLFML3 OMA1 OPN3 OPN4 OPRK1 OR2A5 OR2G6 OR4D5 OR9A2 OSBPL3 OSBPL5 OSBPL8 OSMR OSTF1 OSTM1 OTOR OTUD1 OTUD6A OTUD7B OTX1 OTX2-AS1 OVGP1 OXCT1
P2RX4 P3H2 P4HA1 P4HA3 P4HTM PACS1 PACSIN2 PACSIN3 PADI1 PADI3 PADI6 PAFAH1B3 PAG1 PAICS PAIP1 PAK1IP1 PAK5 PAN3 PAPOLG PAPSS1 PAPSS2 PAQR6 PARM1 PARP3 PARP4
PARP6 PARP8 PATJ PAWR PAX3 PBX2 PBX3 PBXIP1 PCARE PCBD1 PCDH12 PCDH19 PCGF5 PCK1 PCLO PCMT1 PCP4 PCP4L1 PCSK1N PCYOX1 PDC PDCD6IP PDCL3 PDE11A PDE1A
PDE4DIP PDE6D PDE9A PDGFB PDIA5 PDILT PDLIM1 PDPN PDZK1 PDZRN3 PEG10 PELI1 PELI2 PELI3 PFKFB2 PFKFB4 PFN2 PFN3 PGAM2 PGC PGCKA1 PGLYRP2 PGM2L1 PGM5 PGRMC1
PGRMC2 PHACTR1 PHACTR2 PHF19 PHF21B PHKA1 PHLDA1 PHLDB2 PHLPP1 PHTF2 PHYKPL PIGN PIK3CB PIK3R1 PIK3R3 PIMREG PINK1 PIP4K2A PIP5K1A PIP5KL1 PITX1 PJA2 PKD2 PKD2L1 PKN1
PKP1 PLA2G12B PLA2G7 PLA2R1 PLAAT1 PLAC1 PLAGL1 PLAGL2 PLAU PLB1 PLBD1 PLCB1 PLCD4 PLCL2 PLCXD3 PLD1 PLD2 PLEK PLEKHA6 PLEKHA8 PLEKHG2 PLEKHG3 PLEKHG4 PLEKHM2 PLEKHO1
PLET1 PLIN2 PLIN3 PLPP3 PLPP5 PLPP6 PLPP7 PLPPR4 PLS3 PLSCR4 PLXNA2 PLXND1 PM20D1 PMFBP1 PMP22 PMS2 PNLIPRP2 PNMA5 PODN POF1B POFUT3 POFUT4 POGK POGLUT3 POLD4
POLM POLN POM121L2 POMGNT1 POMT2 POPDC1 POPDC3 POU3F2 POU4F3 POU6F2 PPARG PPFIBP1 PPL PPM1L PPME1 PPP1CB PPP1CC PPP1R12B PPP1R14C PPP1R14D PPP1R36 PPP1R3B PPP1R3C PPP1R3D PPP1R3F
PPP1R3G PPP1R42 PPP2R2B PPP2R2C PPP3CA PPP3CC PPP6R3 PRAMEF12 PRDM11 PRDM6 PRDM8 PREB PREP PREX1 PRICKLE1 PRICKLE2 PRICKLE3 PRKAB1 PRKAR1A PRKAR1B PRKAR2A PRKCE PRKCH PRKCQ PRKD1
PRKG2 PRKX PRMT2 PRNP PROK1 PROM1 PROSER2 PRPH PRR15 PRRG1 PRRG3 PRRT4 PRSS12 PRSS16 PRSS38 PRSS8 PRTG PRXL2A PRXL2B PSAP PSD3 PSMA1 PSMD5 PTBP3 PTER
PTF1A PTGER2 PTGER3 PTGIR PTGR1 PTGS2 PTP4A1 PTPMT1 PTPN1 PTPN12 PTPN13 PTPN20 PTPN9 PTPRA PTPRB PTPRD PTPRM PTPRS PTPRT PTPRZ1 PTX3 PVALB PXDC1 PXDN PXK
PXYLP1 PYGB PYGL PYGO1 PYROXD2 PYY QPCT QRFPR QSOX1 RAB11A RAB11FIP3 RAB12 RAB15 RAB20 RAB22A RAB31 RAB32 RAB37 RAB3A RAB6A RAB9B RAC3 RACGAP1 RAD54B RADIL
RALA RALGDS RAMP1 RANBP17 RANBP3L RAP1B RAP1GAP2 RAP2C RAPGEF2 RAPGEFL1 RAPH1 RARB RASD1 RASGEF1B RASGRF1 RASL10A RASL11B RASL12 RASSF1 RASSF4 RASSF8 RAX RB1 RB1CC1 RBBP8
RBL1 RBM20 RBM46 RBMS1 RBP4 RBPMS RCAN1 RCBTB2 RCN2 RCOR1 RDH10 RDH8 REC8 RECK REEP1 REEP3 REEP5 REG1A REG3A REL RELL1 RELT REN RENBP REP15
RETREG1 RFFL RFLNB RFX3 RFX8 RGMA RGMB RGN RGP1 RGS5 RGS7 RGS8 RHBDD1 RHOB RHOBTB1 RHOD RHOF RHOQ RHOV RHPN2 RIC1 RIIAD1 RILP RIMS1 RIN1
RIN2 RIN3 RIPOR2 RIT2 RLBP1 RLN1 RMDN1 RMND5A RNASEL RND2 RNF103 RNF11 RNF112 RNF114 RNF128 RNF152 RNF182 RNF185 RNF186 RNF19A RNF19B RNF215 RNF217 RNF222 RNF24
RNF39 RNF43 RNF7 RNPEP RNPEPL1 ROM1 ROPN1 ROPN1L ROR1 ROR2 RPIA RPS27A RRAD RRAGD RRM2 RSPH10B2 RSPH9 RSPO3 RTL5 RTL8B RTN1 RTN3 RTN4R RTN4RL1 RUBCN
RUFY2 RUFY3 RUNDC3B RUNX1 RUNX2 RXRA RYK S100A11 S100A13 S100A16 S100B S100G SAA2 SAA3P SAAL1 SACK1G SACM1L SAMD11 SAMD14 SAP30L SARAF SASH3 SAT2 SATB1 SATB2
SBK3 SCAMP1 SCAND1 SCARA3 SCARA5 SCARB1 SCCPDH SCD SCD5 SCIN SCML4 SCN1B SHTN1 SLC49A3 SLC60A2 SLC67A2 SPMIP7 TAFA5 TLCD3A TMT1B VPS35L WHRN

Study: PMID:19796622
